Tumor-associated glycan antigen (TAGA)
Therapeutic Target Database, clinical trial target



Drugs by highest clinical status
Phase 1: GNX102
